18205922-Table2
Homo sapiens, Harmonizome dataset GeneSigDB Published Gene Signatures

Study: PMID:18205922
Link: http://genesigdb.org/genesigdb/signaturedetail.jsp?signatureId=18205922-Table2
Set type: PubMedID
Association: gene-PubMedID associations by PubMedID of publication reporting gene signature
Measurement: association by data aggregation

Genes (16):
- COL11A1 (collagen type XI alpha 1 chain)
- IL6 (interleukin 6)
- NFKB1 (nuclear factor kappa B subunit 1)
- PTGES (prostaglandin E synthase)
- IL1B (interleukin 1 beta)
- COL10A1 (collagen type X alpha 1 chain)
- CAT (catalase)
- CCL5 (C-C motif chemokine ligand 5)
- COL1A1 (collagen type I alpha 1 chain)
- MMP10 (matrix metallopeptidase 10)
- SPOCK1 (SPARC (osteonectin), cwcv and kazal like domains proteoglycan 1)
- COL5A1 (collagen type V alpha 1 chain)
- ACKR3 (atypical chemokine receptor 3)
- MMP12 (matrix metallopeptidase 12)
- TNFAIP2 (TNF alpha induced protein 2)
- TNFRSF1B (TNF receptor superfamily member 1B)
